# NCIH82

Organism: Homo sapiens
Source: Harmonizome dataset DepMap CRISPR Gene Dependency
Set type: cell line
Association: gene-cell line associations by sensitivity of cell line to gene knockdown
Measurement: relative cell proliferation

Small Cell Lung Cancer cell line (Cancer Dependency Map)

Genes (835):
ARMH4, APOBEC3G, PELI2, ABCC4, TMEM260, KRT38, ESRRG, DUSP28, CHRNA10, ALDH1L1, ITPRID1, OTX2, SLC25A47, LAMA1, RB1, MYADML2, ABCC1, NAA16, CFC1, TSSK1B, KIR3DL3, MYH6, VGF, CPQ, C1orf53,
UMODL1, CAPN7, C15orf61, ADGRG5, NEU4, E2F5, A2M, ZNF518B, STEAP4, CFAP157, ATF7IP2, CNKSR1, FLACC1, ACVR2B, DUS1L, TBX20, GRIPAP1, IL25, ZNF8, PPP6R1, OR6K2, PIGG, TXLNA, PCDHGA8, CCDC198,
C20orf141, HPGD, SIGLEC15, ADGRG4, GPX7, LGALS9C, CMTM5, LTBP2, GPR173, RINL, LDOC1, MAS1L, POM121L2, SYN3, ADAMTS14, TM4SF20, SLCO5A1, SLC22A17, IRGC, FAM162B, PDE4A, NKAPL, JPT2, ZNF560, COA1,
AKR7A2, NUP42, FSCB, SLITRK2, TNFSF13B, EPSTI1, MORC1, SLC5A8, NFATC4, SOX11, PGLYRP4, FOSB, RBP1, ROR1, AGTR2, ZNF728, TLL1, PLA2G4B, FCRL5, AGPAT1, DGUOK, KRT4, THSD4, PUS1, ABHD12B,
SRA1, RCAN1, HOMEZ, BPIFB4, HOXD1, HABP4, SOX18, RNF151, HOOK2, CD300C, GAS1, SLC2A14, SEMG2, SYDE1, PRKAB1, OPALIN, CYBRD1, RHOBTB2, SP6, MS4A7, ANHX, DDHD1, TBC1D25, TRIM22, PNPLA6,
GYG1, MCHR1, TBC1D5, SOSTDC1, CDK8, TRIM7, DYRK4, ASB18, PLAUR, SERPINF1, ZNF438, FLVCR2, HMCN1, LHCGR, ZMYM3, PJA1, MC1R, ADCY8, PRDM7, LMTK3, C9orf50, MAGI2, DMRTA1, PIP4K2C, HBM,
TINAGL1, UBASH3B, OSCAR, BSG, SFRP5, REX1BD, AGMAT, CYP2S1, KCTD16, SRPX, LHX4, ZNF311, CIDEA, RNF152, WBP1L, IMPA2, MCC, OR10G4, FGFBP1, PPP1R3E, ARSA, POU3F1, KLF7, DRC4, KIF26B,
BHLHE23, MAST3, BAIAP2L1, LRP8, AP5B1, RFX6, SNX27, FOXD2, DHDH, KCNK13, LYPD3, C2CD4B, TCF23, PPM1J, VANGL1, CHIC1, LGALS13, CSNK1A1L, CLPSL2, POFUT2, FGF18, FAM53A, PRMT2, C6orf141, IGDCC3,
PLSCR5, CASQ2, OR5F1, SLC48A1, BEND6, ALDH1A1, AGTR1, HEXIM2, IGF2, TK1, BEND7, GDAP1, USP3, BARHL2, LYVE1, NBEAL1, BHLHA9, YWHAH, NTN4, STAB2, CBR1, ADGRL2, TPP1, ARHGAP27, AP1G1,
LHX1, CHAD, RAVER1, USP14, RS1, ITPKC, OR13G1, ETFDH, RXFP3, ASIC2, PRAMEF1, FAM13A, ART3, SAC3D1, SLC12A8, PLAAT2, ATF1, CYP4F11, MYO18A, GAD1, C11orf16, ZNF280A, ENO3, PLK5, SPATA2,
TAS2R14, RNF125, RAB33A, BTBD18, SP2, MEGF6, SLC44A2, CHAMP1, TGFB2, BCAN, KLF8, SLC43A1, TTC17, HSD17B3, RHOD, GAN, CRYAA, HS3ST2, ZNF98, F2RL3, PPP1R12B, SCUBE3, TNFRSF1B, C1RL, TSPEAR,
TMC3, PUS3, HASPIN, TBC1D2, KCNQ2, YY2, KRTAP20-2, RASGRF1, TCEAL2, FOXJ1, MZF1, ARMH3, GRID2IP, TRMO, OSBPL7, TRMT1, BCOR, ENTREP2, DAG1, CUL4A, CLEC3B, CDK5RAP2, NCKAP5L, EZR, OR52I1,
PRKX, TMEM35B, CES1, FSTL5, NUDT15, BRICD5, LILRB1, B3GNT3, FAM187B, RNASE1, LRRN1, ZNF841, CCDC157, IKBIP, IRX1, IGSF3, MYO3B, MXI1, ACSM3, TM4SF1, LMAN2L, CCDC181, LIPF, RIMBP2, ASB4,
PEX16, ATP10D, SNX3, KRT9, FUCA1, SERPINB2, KCNN1, CEP104, DORIP1, PREX2, CACNA1H, C1QTNF7, SPINK4, RERGL, FCGR2A, BMX, MARVELD3, MACROH2A2, TMPRSS2, ZNF382, MEFV, MTF2, NAT16, OTOF, CD4,
TRIM6, CFAP91, MECR, ETV1, DEDD2, HEY2, FGF14, FGD2, KCNMB1, BHMT2, DLX6, CYP4A22, JAKMIP2, OR2F2, ALX4, KRTAP5-5, ACOT13, ZNF398, TEX11, MICAL3, FAM47A, KRTAP19-3, SLC19A3, HDHD2, LRCH2,
LRRC55, GDPD3, EPYC, GPLD1, HOXB8, P2RY13, HS6ST2, PIGL, DNAJB7, CENPV, POC1B, WNT9B, CADPS2, POU5F1, HPF1, C11orf87, LSAMP, MACO1, SOX8, DLX3, ARMCX5, EXOC4, PSAPL1, SCO2, OCA2,
TRIM58, IER3, SH3BP5L, DMRT3, MTCL1, NOL4, C8orf76, CHST15, BOK, RASL10A, PLPP3, RFX5, RAB25, BAHD1, CERT1, HMBS, GLYATL3, SLC36A2, NAPSA, GUCA2A, HSD17B1, CDC37L1, DHX32, ZNF891, COLQ,
NFX1, NTPCR, MEX3B, SCN1B, TSNAX, STPG1, TXNRD2, CEP135, NKX6-1, UPK3A, HYAL3, DEFA6, ADAM17, LACRT, CAP2, MAG, SCN10A, PCSK2, EXTL1, RPL41, MLC1, CCDC182, INHBA, BSX, PHLPP2,
PHF24, WWC2, OR6C2, USP2, NIPAL2, B3GALT5, ARHGEF6, EPC2, CNTNAP3, CRH, RNF212B, SERINC3, TNC, CSTF2, TJP3, CUBN, OR10A3, SYTL5, C1QTNF12, MAGI1, TCHP, ZFP62, ZNRF4, TOR1AIP2, CDKN1C,
RNF10, LTN1, ACHE, TRAF1, HTR4, ZNF174, NEK11, S100A6, TPRG1, IFNA1, PP2D1, SCX, MCAT, FBXO38, NLRP6, ARHGEF26, PAQR8, COG5, IGF2BP3, FAM167B, CXorf38, LRIG1, CFAP95, GPRC5A, LAMC1,
PIWIL1, PXDC1, WHAMM, NCR2, PDXP, XAGE2, HOXB7, CITED4, CLUL1, CHRAC1, SLC16A1, CHST10, BEST2, CARMIL2, TLCD3B, FBXO27, SAMHD1, ANO1, TNFSF12, ECI2, CREG1, SPICE1, SYT1, KCNQ1, OR10H1,
SIM2, CYP2R1, PTPRU, STXBP5, RNASEH2C, PMVK, FANCF, SLIT2, CEP350, JADE3, HSPA6, MAP3K3, PELI3, KIR2DL4, IZUMO3, TP53TG5, LILRA5, IP6K3, BSN, LDLRAD1, POLG2, NAT1, JMJD7, IL23A, RHBDL2,
GSTA4, ADGRG3, PKHD1L1, SFMBT2, SLC43A3, SWSAP1, PABPC1L, JAM2, ZBED3, LRRC4, ALPG, TRPV2, HTR5A, TRPM6, UNC5A, DECR2, IRX3, TXNDC5, SDF2, SWI5, CLCA2, FEV, NGRN, PHRF1, INSIG1,
MARCHF10, CDH4, NHLRC4, FOXO3B, SCAF8, STRC, NFASC, LETMD1, CAPNS1, WWC1, SH3TC1, OR2AG2, MCEE, OR10J1, OR51F2, TMEM237, TMPRSS11A, CPXM2, RELL2, RASL12, GAGE12H, SIRT7, IL36A, DPYD, NOA1,
KCNH2, DCUN1D3, RNF215, WDR5B, TNFRSF19, HGFAC, FOXG1, AQP6, MARCHF11, DHRS7C, RHOBTB3, DCAF12, IFNA6, LGR4, HOXC9, DENND2D, OAZ3, C8orf33, RAB11A, OSGIN2, ELK4, PRICKLE1, SHISA9, CCNO, CPT2,
ACR, CD27, UBE2E1, RANBP3, RABL2B, DAAM1, GATB, AKAP6, PHLDB3, HPS3, PAPLN, DSCC1, PRDX2, NDNF, GALNT13, QNG1, TSLIG3B, MYOZ3, SELENON, BMP6, TBC1D28, CHPF2, CNBD1, CDIN1, E2F3,
GDPD2, ANKDD1B, MMRN1, BOLA1, ZXDA, MRPS9, ATPAF1, FRG2B, OR51E2, LHFPL2, LEFTY2, ZBTB22, TRIM45, HEPACAM, NT5C2, ZNF629, DAB2IP, SLC38A10, ZNF730, SYCP3, ZNF253, ADGRG1, MATN4, PDS5A, CRISPLD2,
OR2T4, WNT11, RNF213, KRT39, CPOX, CLDN22, TMEM178A, MS4A12, PSD3, FAM81A, OR9I1, ZNF148, GOLGA6B, PHF3, STK17A, NLGN1, ITGA7, TIMM8A, NRBF2, DCTPP1, KLK13, PGBD2, ZNF503, IL34, ZSWIM4,
SPAG9, KIF13A, GJB6, KMT2C, CPA2, RASL11B, RPRD2, IKZF4, FAM163A, FOXC2, CIMIP2A, MUS81, BAIAP2L2, HMOX1, DAZAP2, SCG5, SEMA5B, GFY, GBA1, ATP10A, RAD51AP2, STOX2, CPAMD8, MSLN, PRDM6,
GPR142, KLB, ACTL9, TEX14, VPS39, SPAM1, PIGZ, ATP8B3, AADAC, MATN1, HGH1, ASF1A, ZNF425, KCNIP1, ANO5, KIF9, FOXC1, LGALS7, CDKN1A, TPBGL, CTSL, ZSCAN22, EED, HDGFL2, TM6SF2,
RPRM, ADAMTS10, FIG4, MAST4, SPAG16, APOA5, PTX3, HOXD13, CIAO2A, KIAA1549, SPOCK1, B4GALNT3, TRIM8, ISX, DTNBP1, COA6, PRPH, MS4A8, SLC25A41, OR2C3, STAG2, MAGEA11, SLC46A2, KRTAP10-3, DQX1,
LUZP1, PTH2R, DPEP3, SLC7A2, SHISAL1, TAS2R19, HIF1AN, PTBP3, SLC18A2, SPATA2L, TNFRSF13C, GCLM, MACIR, TTC9C, STON2, SLA2, CCR8, FLT1, SPTA1, SAT1, SNX22, SAYSD1, GABARAP, SNRPN, HNRNPH2,
BICC1, ZUP1, COG7, OR10H2, HSPB1, QRICH2, CRYBB3, NPBWR2, AQP5, ZMYND10, PRDM2, ZNF273, ZNF71, DACT3, SLC30A9, TM2D1, COA3, MROH6, IL1RAPL2, CPEB2, PTGDR, UQCR10, RAB40B, RIOK3, WDR37,
ART5, HSPB7, KHDC3L, UGT1A5, BCAP29, FNDC7, SIX3, ZNF324, KCNJ15, RHBDF1

Link: https://depmap.org/portal/cell_line/ACH-000355
